# MAM

Organism: Homo sapiens
Source: Enrichr library Pfam InterPro Domains
Set type: genes whose proteins contain a domain or belong to a family
Resource: ftp://ftp.ebi.ac.uk/pub/databases/interpro/

Genes (16):
- ALK (ALK receptor tyrosine kinase)
- EGFL6 (EGF like domain multiple 6)
- IPR000998
- MAMDC2 (MAM domain containing 2)
- MAMDC4 (MAM domain containing 4)
- MDGA1 (MAM domain containing glycosylphosphatidylinositol anchor 1)
- MDGA2 (MAM domain containing glycosylphosphatidylinositol anchor 2)
- MEP1A (meprin A subunit alpha)
- MEP1B (meprin A subunit beta)
- NPNT (nephronectin)
- NRP2 (neuropilin 2)
- PTPRK (protein tyrosine phosphatase receptor type K)
- PTPRM (protein tyrosine phosphatase receptor type M)
- PTPRT (protein tyrosine phosphatase receptor type T)
- TMPRSS15 (transmembrane serine protease 15)
- ZAN (zonadhesin)
